# mesenchyme morphogenesis

Organism: Homo sapiens
Source: Harmonizome dataset GO Biological Process Annotations 2025
Set type: biological process
Association: gene-biological process associations from curated gene annotations
Measurement: association by literature curation

The process in which the anatomical structures of a mesenchymal tissue are generated and organized. A mesenchymal tissue is made up of loosely packed stellate cells. (Gene Ontology, GO_0072132)

Genes (17):
NOTCH1 TGFB2 BMPR1A ENG SOX9 SMAD2 HEYL ISL1 BMP2 HEY1 TBX20 ADAMTS5 PROC TBX2 ACVRL1 MDM4 NANOS3

Link: http://amigo.geneontology.org/amigo/term/GO:0072132
